Organism: Homo sapiens
Source: TFLink, small- and large-scale evidence (part 2 of 4)

Targets, continued:
CHCHD3, LMNTD1, PRKAB1, GUCD1, CHFR, FBXO33, PLEKHG3, PRMT6, LAMA5, TMCC2, SCYL2, IL12B, DYNLT4, RBM15, B3GALT6, EFNB1, ATL2, TNKS2, WDR73, ARMH4, MICOS10, KIF13B, CAMTA1, GALM, IFT70B,
ZNF654, JAK3, RTL8B, CBLC, TNIK, NDUFA8, SUDS3, MTHFD1, FARSB, DYNLT2, MANBA, MAGIX, CREG2, ZNF419, METTL17, LIMD2, ASAP1, RHBDD1, SLC1A5, GNAL, PDE12, CALM3, POLR1C, MANSC1, AUP1,
DAO, ADARB1, DTNBP1, ASDURF, LMAN1, MARVELD1, ILF3, AP1M1, FAM13A, POMT1, WDR44, VAMP8, PNPLA6, ADCK5, ADAM28, TSC22D3, VIPAS39, MOV10, CCDC18, CFAP43, MSH6, STX1A, ZC3H15, SLC4A8, ZNF501,
MAFK, CCDC106, KPNA2, FAM111B, WNT10A, OSBPL6, PLTP, RIOX2, EPHB4, CTIF, PRXL2A, SLC5A11, TGFB2, NHEJ1, JUN, PLEKHH1, NUP62, ADAMTSL5, GPR35, CCDC134, RPSA, TXNDC5, SENP7, DHX34, UBXN2B,
ACADSB, TRIM27, CDH8, RIMKLB, GINS1, MYBPC2, UBXN4, TMBIM4, TRA2A, SLC15A3, SZRD1, CCDC150, EMC4, CLIP2, ATXN2L, GUCA2A, SUN1, TBC1D31, DNASE2, VMA21, DDX41, KCTD1, KCNAB2, RPS27L, SP2,
NPC2, PINX1, KLF13, ZFP14, LGALS12, NUMA1, GPR107, PSMD1, IFITM3, TMEM109, AGPAT2, ETNK1, CFAP263, TEAD2, CFAP36, HLA-DPA1, SMS, KIF15, SMARCA2, TIMM23B, ZNF710, PGS1, MSMO1, PNPO, SMARCA4,
PHETA1, GET4, CFAP74, RNF223, HSPA8, PATJ, XPO6, INKA1, ZNF408, ELANE, GARS1, PNCK, AKIRIN2, RHOQ, FOXA2, LPIN3, DALRD3, CARMIL3, ABHD5, CNTROB, TCTN1, ZNF184, TRIM7, MED24, SUPT4H1,
COX15, MRPS18C, RANBP9, ARID5A, RNF34, ARRDC3, BLOC1S5, CD53, C1orf115, TIGAR, CD59, PCGF1, RAPGEF1, NPW, SH3BP1, ZNF417, TMEM183A, ATP6V0C, ETFB, SLC71A2, AXIN2, PNMA1, SNAP91, PARP9, PPP1R13L,
ADCY6, SPAG4, METAP1D, PGBD4, PRTFDC1, CEP128, LIAT1, SYPL1, CORO1A, C5orf63, CIDEB, IQGAP1, PROKR1, PSME3IP1, GARRE1, SLC12A8, THAP12, ADAMTS4, SLC25A11, MFAP1, DACT3, TRAJ7, AMD1, UNG, FXYD5,
ANAPC13, LURAP1L, MYEOV, GNE, FZD10, MBOAT7, ZNF761, RPRD2, ZNF788P, POLDIP2, TSG101, CACTIN, LRATD1, ANKRD13D, TUBB, RCOR2, PTPN21, CDKN2B, ZBTB21, GNAQ, CNIH3, ZDHHC16, RPH3A, TMEM69, APOBEC3H,
MINDY4, HTR2B, DNM1L, ASNSD1, SRPK3, RAB2B, LRIF1, CCNE2, SSBP3, C11orf91, MSANTD4, NAV2, MORC3, TNFSF18, IP6K2, AXL, DSCAML1, DNAJC16, TRBV13, RAD51C, NAA25, SLC25A32, EDC4, RILP, ATP2C1,
ZNF490, DCUN1D3, PIPOX, DUSP9, AIFM3, SLIT3, RAVER2, HOXC6, EEA1, PRADC1, AKIP1, MRAS, SYDE2, BNC1, SLC25A17, XDH, FLACC1, PHF20L1, GIPR, KIFC1, PBX4, IGFLR1, USF1, EXOSC7, ARHGEF39,
MAK16, SPG11, PRSS22, EPRS1, PGAP3, MRPS16, PPP3CB, C3, CFAP52, TMEM92, MUC1, FBXO7, HTR1B, PLEKHB1, EML5, RHBG, DCLRE1B, PEX6, TULP2, SLX9, RASSF7, ITGA2, ECSIT, CD80, NR2F6,
PRDM5, CDCA2, ZNF48, TUSC1, KEAP1, HTR5A, TLE4, RPA1, RELT, DDB2, CROCC, WDR18, LHX4, HMMR, ADCK1, THOC7, SYCE3, DENND1A, SSPOP, CD46, EPHA7, NTAQ1, UPB1, CD99L2, REXO1,
AKAIN1, HEXA, BNIP3, DRG2, TPST1, LYST, NFKBIA, PITX2, POLR3K, GPR173, TMEM158, ZHX1, UXS1, ERI1, SPTSSA, RSPH1, URB1, PSMC6, DCUN1D4, NADK, GPSM3, GBGT1, CYTIP, SKIL, TMEM18,
RAB35, DCST2, PEX12, FBLN7, KCNMB4, FLVCR2, RLIM, TOM1L2, HEATR5A, NPPC, PEX2, STK11, NEUROG3, SYN3, RAPGEF3, DSC2, GPRASP1, C12orf42, PHLPP1, SMAD1, ZBED8, RNF19B, SEZ6L, GFPT1, ARMC1,
DDX17, FBXW2, CAPSL, MORF4L2, TTC9, YTHDC2, PACRG, VCF1, NCBP1, IFT20, RTKN2, PEX10, RAB40B, HOMER1, ZNF146, TP53BP1, APTX, TACR1, TRIAP1, SUPT6H, TIMM23, GART, SLC48A1, PIERCE1, UBE2O,
AIG1, RMDN3, ZNF430, SEC24C, PAM16, FKBP11, TTC12, UBE2L3, THSD4, MNS1, PCED1A, CPEB1, ELP4, IL32, B9D2, ZFP91, VARS2, TRIP13, SLAIN2, SETD1A, TRBJ2-6, LRFN4, CNOT8, TJP2, ABI1,
PLPBP, CEP131, WSB2, FBXO42, ALAS1, PBX1, PAK6, OAF, ZNF133, PELP1, RSU1, PEAR1, SAP30BP, ELF3, CTNS, NEK10, ZNF202, SIRT6, HEBP1, PPARGC1B, GOPC, DENND6A, MYO15A, PRPF6, POMGNT1,
MIR9-1HG, UBE2I, ALG6, ATP5F1E, CCDC28A, SRPRB, CSTB, BAX, PNO1, SLC16A1, SAMD13, ACBD3, ATP5F1B, B4GALT4, AK9, CST3, AR, RBM28, KDM5B, TIMP2, CAPRIN2, PRMT9, PCGF3, LYPLAL1, CRLF1,
ARPC2, RNASEH2A, WDR46, NUP93, ZNF839, SCN2A, STIM1, MCEE, MBOAT1, PUS10, GNAI3, CPOX, FBLIM1, FLOT2, ARSG, SVIP, DDX25, TIMM9, STRADB, TARBP2, CCNH, ZNF407, GNPDA2, PLAAT3, ANXA6,
LMLN, KIF20A, UBA5, MXD3, DNAI7, ARID3B, LRRC3, PARD6A, BECN1, TNFSF9, VPS13C, POLR2A, COMT, SPRY2, INPP5F, HIP1R, LRRC2, ARL6, DYNC1LI2, NWD1, FAM156A, SNAI2, MAPK1, MAP4K2, ELAPOR1,
TMED5, TTC13, NTPCR, TOMM20L, TMEM161A, PFN1, ZCCHC17, VMP1, RAB39A, UBE2F, CHCHD7, MARF1, PTPMT1, HDAC2, CENPS-CORT, NRN1, PLSCR1, RBM19, SNX11, ZBTB6, DCAF5, SYN2, ZNF229, PDE5A, SH3BGRL,
SLC27A2, DNAJC4, IGF2R, WDR13, NOC2L, MATN3, SSR2, PGAP2, XPO1, EPHA4, FIG4, PAK5, ACTRT3, NT5DC3, NFIX, LMTK1, ZNF843, GFM1, STK38L, LSM3, PSMD2, WDHD1, DOCK6, NUSAP1, CSRNP2,
SLC26A2, RBM12B, TBC1D17, DDX6, MAPT, MRTFB, TMEM256-PLSCR3, HCST, LRP2BP, C19orf12, MRPL46, RBM17, TNXB, SHLD1, REXO4, PHF21A, DPM1, MRPL44, RAB5IF, TMPRSS6, KLHDC4, TSLIG3A, ZNF79, GORAB, RAB43,
POC5, CFAP410, ANKRD24, RC3H2, TBKBP1, LEPROTL1, WBP2, PCP4L1, APOBR, MRPL11, SIK2, TAF6, BRK1, LENG1, NACAD, LYL1, GMPR, ARFIP2, ALYREF, ERO1B, EFCAB13, SEPTIN7, UBE2Q1, DNAAF6, TMEM184B,
SSBP2, COPS7A, NLGN1, RAPH1, POU3F4, PSMB9, GCDH, PCDHAC1, ZNF277, DNAJC17, MROH1, EXOC8, NEURL4, KATNBL1, ZGLP1, ATP5MG, FERMT2, PPAT, KPNA4, ATF4, DCTN6, SCAND1, LTBP3, ZNF551, GTF2A1,
DNAAF5, MAP4K4, COL2A1, CPLANE1, PCK2, LOXL4, TOMM7, SDCBP2, PFKFB4, NPHP4, UBA52, RPL31, COPG2, DNAJC5, PPP1R18, LMBR1, CASC3, PPME1, SUSD3, CYB561D2, RUBCNL, B4GALT3, KLF16, GCH1, SLC4A7,
EXD2, FGF9, TNFRSF19, HEY1, ZDHHC8, PLEK2, SLC2A4, GRIN3B, FBXO5, TNFRSF12A, SIGMAR1, PDCD2, MFAP3, PET100, SFI1, TSR3, MRPL47, TPP1, PAPPA, SRGAP2, CNNM2, DNPEP, BRD3OS, SEPTIN2, ZNF624,
SLC7A11, COQ9, KYAT3, ZNF106, APOM, TEX22, PLBD2, SRP14, DIS3, PKD2, HNRNPH1, SEC24D, SAP130, CTDSP2, RAB28, ZNF524, VHL, UBE2Q2, SMIM20, UQCRQ, RAC2, CASP2, MPG, VANGL2, TMEM273,
IMMT, ANXA9, ELK1, AKR1D1, CDCA7L, ARHGEF7, PCNA, AMN, ORC3, PRR5-ARHGAP8, TSPAN9, TMEM221, ARHGEF10, SLC38A7, PTPRS, KIF3B, ZBED6, JAG1, POLE, VDAC2, MGA, ZNF182, SRSF6, YIPF7, GOLPH3L,
ADCK2, GPX4, IFT25, GYG1, TSR1, CMPK2, ZBTB45, NARS1, KAT2A, SAAL1, PTPRE, YY1, ZSWIM3, GPR160, ALKBH4, KIAA1586, BASP1, MAD2L1, FAM221B, HIP1, ZMAT1, ZNF844, SLC27A5, TZMP1, SLC30A10,
AK2, HDHD3, ALKBH7, RRP1B, SH3BGRL2, RAPGEF5, NUDT7, FMR1NB, MEMO1, NOL7, PLEKHH3, ABTB2, TRABD, ENPP2, ELF4, MINDY2, MKS1, PRDX3, SERPINE1, SLTM, CRYZ, TRIM37, DR1, NFKBID, CEP68,
PDK3, EYA1, SLC25A1, GAB2, AARS1, EXT1, C22orf46P, RNF138, POLA1, PPP2R5A, COPB2, DNAJA3, TRBJ2-1, GLB1, ERG28, IQCE, TASL, CBLL1, HDGFL2, MTMR3, BBS12, SLC19A3, BCL7C, APOC2, PGAM2,
ZPBP2, MAPK14, EFCAB14, NENF, CARS2, ZNF682, HOXA10, DLGAP5, ZSWIM1, FOXK2, DNAJC14, HLA-DMA, AKT1, RFESD, SLC35B2, KIF13A, GDE1, TMEM164, RARRES2, SELENOK, ZDHHC24, CCDC57, POLR1D, DHX38, DNER,
CLXN, SSX2IP, RASL10B, MAP1S, NCAPG, ASF1B, RALGAPB, PLD3, C5orf15, PDE2A, RAB29, TBC1D5, NTF3, EFL1, ATP5PO, SLFN12L, MED16, PCSK1, TTLL5, NKX2-6, PPP1R12B, STRA6, PRR34, KLHDC9, BBC3,
KLHL36, CYB5R4, RNF212, SNX2, BRF1, HNRNPH3, NDUFAF7, THEMIS2, ZBTB7B, NAB1, FUCA1, PRXL2B, AGO1, LRP4, PPM1J, BRD2, KCTD21, MTMR8, TESK1, PIK3R5, SEM1, VSNL1, IP6K1, SLC75A1, SEC11A,
STK32B, PCGF5, PARD6B, RBM42, TUB, FBN2, HECW1, AZIN1, RBM33, SAMD4B, CFAP97D1, STARD13, TTC17, PDGFRB, FUBP3, CYP1A1, PHKG1, ZNF239, SLCO4A1, FBXO8, C8orf76, ZNF383, AURKB, GGCX, QSOX1,
NDFIP1, ASCC3, SCN9A, RIBC1, FAS, SCAI, ISY1, ACSS2, CBFB, NEDD4, TLR1, KCND1, HAUS8, DPP4, NEFM, UBXN6, BCDIN3D, DPPA4, COL1A1, NDST2, BCL11A, TCERG1L, MMP16, STT3B, CCDC68,
SCAND3, JPH2, KCMF1, TTYH3, SERF2, PIGL, UFSP2, GAK, USP28, DLG4, GLP2R, DCUN1D1, LRP2, ZNF701, IPO9, GLS, FARP1, SFXN5, ATP5MF-PTCD1, KDM3B, STK32C, UNC13A, TLCD3B, ABHD17B, TMEM190,
SNED1, CCDC102A, DNAJB11, THOC6, PRKCE, NQO1, CPA4, DKK3, RBMS1, MED14, SMYD4, C15orf62, KCNC1, FZD1, ZNF233, DERL2, S100A10, TAGLN3, RBBP6, UBAP2, SPDYA, CHRNB2, KBTBD3, NRIP1, GPRIN2,
ST7, SLC25A42, TIAM2, SAXO6, ABHD10, HSP90B1, NPAS1, TRBV20-1, AP4S1, GMEB1, BPIFB2, MRPS17, TCEA3, SLC6A9, AGK, CNOT9, CNOT4, ADSS1, HCN2, CYP2U1, CRTC1, RPL32, LAMC1, RELA, UBB,
RNF2, EEF2, PPP3R1, ARIH2, INO80B, TM4SF1, ESRP1, SEMA4G, ZNF33B, PUF60, RNASET2, SPI1, TMEM63A, CDC27, BCL2L12, PTRH2, DRC7, RPS6KA4, FKBP5, UACA, MTUS1, PNPLA5, TOPORS, ZFTRAF1, FAM216A,
VPS53, TRAPPC8, ATP5MC1, SP4, PPP4R1, SHARPIN, MPV17L, SNAPC3, CALB1, AJAP1, BSN, HOOK2, RHBDF1, ING2, HLA-DMB, AASDHPPT, RAD21L1, ERCC6L, HLA-DRA, LAPTM4A, SLC6A2, USP13, PMAIP1, NOSIP, SALL2,
LY86, UQCRB, BRME1, SEC23A, C11orf21, PARD3B, PDGFC, CTNNA3, SLC15A4, TMTC3, PACSIN3, OGFR, ATAD2B, C2orf92, LIPT1, DSCC1, RNF187, CAB39, SLC35H1, PPP2R3B, KCNT1, CPLX2, PAXBP1, AP1S1, AJUBA,
C14orf180, PRR7, PHF19, N4BP2L2, GLDC, MT2A, FGD6, PDHA1, SUMO1, C1orf94, TMEM42, PLCD4, GRM2, LZIC, HTRA1, EMILIN1, CRLS1, TUBG2, OLA1, RALBP1, XRCC3, CCDC69, ERICH1, VSIG10L, RNF225,
MRPS18A, BIVM, PFKL, HSD17B1, SSTR5, CHST11, IRS2, LRRC75B, TRIM52, FANK1, NDST1, ZNF529, BAIAP3, RPS21, BRSK2, AGT, ZKSCAN4, ZNF830, SDF2L1, C5orf47, FAM24B, NR0B2, SFXN2, VWA1, IQUB,
NONO, RGS20, AHDC1, NOP10, DPH2, MGAT5B, SLF2, AK6, PKDCC, NEDD8-MDP1, PHOSPHO2, ZNF286A, IGFBP1, CHP1, RALGAPA2, SLFNL1, SZT2, RPP40, NFATC4, HSF2BP, WDR3, ZMPSTE24, PPOX, PHF5A, AGAP2,
TXNDC11, NDUFS4, CNTD1, GALNT9, PTPA, GGNBP2, FMNL3, SPATA13, CAPN5, NEK8, CERCAM, RIF1, BYSL, INA, C18orf21, PDIA5, ZNF263, ZFP42, KIF20B, ATOH8, NOS3, DEFB132, FOXRED2, CFDP1, KBTBD8,
NDUFC2, BRINP2, RNF20, PEX11B, TTLL12, LDLR, BBS4, PLXDC1, ZSCAN25, VIRMA, MAPKAPK3, AARSD1, ERV3-1, UBA6, HACL2, LEMD3, BTBD7, DBR1, CHN1, RSPO2, VAX2, MOGAT1, OSGIN1, APOL6, FAM161B,
FKBP8, POMGNT2, PPT2, RBM39, PTCH2, NANOS1, RAB3D, SCRT1, GPR180, C1orf159, ADD3, SLC35B3, ITGA4, ACTR10, TMC7, NCDN, LNP1, CEMIP, RANGRF, B4GALT1, CHKB-CPT1B, ARHGDIB, B4GALT7, ZBTB35, RABL2A,
FAM53C, ABCG1, HFM1, GPRASP3, SIRT3, CUTC, LSM14B, LCN2, COTL1, PLEKHG4, SLC37A3, THOC5, SNX8, MED13, NPHS1, ATXN7L3, MPND, DLL3, KNTC1, PPP1R10, DNLZ, CTSC, TRIB3, RIMS3, CAV2,
SCARB2, USE1, SLC16A6, PRKACA, CFAP96, KNSTRN, RAB27B, RNF123, FXR1, DNASE1L2, COL5A1, PSMB10, DBNDD1, IER3IP1, RCBTB1, ATF7IP2, SAMD14, AMOTL1, GNPDA1, SLAIN1, CCL25, MFN1, MSLN, KCNQ4, RALGDS,
C5orf46, ACAT1, DZANK1, WDR20, CHCHD4, WNK4, RTTN, ASB8, UBE2N, BAG4, MED8, SPSB1, KIFAP3, STK32A, ADAM9, KBTBD6, PPP1R9B, CNEP1R1, EPAS1, BZW1, TULP3, NBPF1, NDUFA10, POLM, MFSD6,
RBM4, GATA6, SNN, AKAP7, RNASEH2C, ABCA4, ACTR5, TAP1, LHFPL2, SQLE, HNF1A, PRPF8, LACC1, SPOCK2, PFN2, RHOC, ACP5, JMJD1C, WDR47, B4GALNT1, JTB, PRKCD, PSMG1, LRRC43, ZNF792,
BIRC5, SDHAF3, HOGA1, PLA2G4C, DMAC2, AZI2, ISOC2, KLHDC2, STMN2, SYCP1, HPSE2, COIL, TMEM67, LDB3, MIS12, BCL2L2, PNPLA4, ELF1, TCFL5, HEATR1, PAQR8, ATRIP, ANKRD29, CCT6A, S1PR5,
PTP4A1, YIPF5, AMDHD1, SUV39H2, CMTM8, DMPK, WDR5, MIX23, ALDH1A3, PRKCSH, RAF1, MED18, ARMC9, CHST14, CNN3, C14orf119, UVSSA, NSMF, ZNF696, ZKSCAN1, KLHL20, TMEM222, CCNL2, PKN3, TOP3B,
SLC25A23, FUT7, DENND2D, RNH1, ZNF221, MYL12A, DOCK7, ZHX1-C8orf76, PSPH, TEAD4, ZYG11B, STAU1, E4F1, ART5, MACROH2A1, MGAT1, PIK3C3, MACIR, NXN, CTSD, FAM185A, NME3, ARHGEF4, BPNT1, TMEM70,
NOL4, EMP1, AP1G2, CSNK1E, PDZD8, TMED8, TMEM91, BCAR3, FOXP2, ANKRD35, GLG1, FAM184A, KRIT1, MIMS1, ZDHHC9, MAPK1IP1L, ZBTB4, AP2B1, AMZ2, FAM117B, RSL1D1, ENPP4, TNFRSF10D, FBXO30, SH3GLB2,
N4BP1, AP5Z1, TDRKH, EEF1AKMT1, HLTF, KLF4, ROPN1L, ZNF441, RPN2, GRM8, NME1, ZMYM4, LNPK, UBA2, CNOT7, RTCA, KDM2B, F2RL1, RBFA, RFC2, SP140L, MRM1, GVQW3, ACTN3, ZGRF1,
MAIP1, ATP5IF1, STN1, OPHN1, HES6, NUP210, DYNC1I2, H2AZ1, PNPLA8, SGF29, CEP43, CNTN2, TTI2, HADHB, TIPIN, UBE2T, C18orf32, CCNL1, ANXA11, ZDHHC4, FHOD3, ZSCAN32, DENND6B, CARNMT1, JADE2,
DBF4, JKAMP, BICRAL, TP53I11, ACTR8, ZNF431, TFDP1, PPM1M, TAGLN2, ZZZ3, FAM227A, SEPTIN9, GDAP1L1, TDRD9, SARAF, MLF2, MBNL1, PRKCZ, SIK3, SRI, ALG1L1P, LRPPRC, MCM3AP, MIMS2, AIPL1,
SUCLA2, MPIG6B, TIMM50, RYBP, COA1, CAPN1, MIER2, ZNF625, P4HA2, PPP1R37, SOCS7, KIAA0513, NEK9, AFTPH, VAPB, MADCAM1, TGOLN2, H1-3, PRKAR2B, ST6GAL1, RPL6, CBX1, SLC39A6, WHR1, FSD1,
RSBN1, ASTN2, AIDA, DPH5, FUNDC2, TXLNB, C9orf78, U2SURP, RHBDD3, SCGB2B2, GTF2E1, GPR146, ERCC5, COG1, CADPS2, GOSR2, TOR1B, GNB1, LMO4, MIB2, DENND4B, SERAC1, ZFP2, ANKRD16, FAM110A,
PURG, SMIM7, MRPL27, COA6, BTBD2, SP9, CTU1, DDIT4, CCDC34, SFR1, DENND4C, XPOT, MECP2, STUB1, HTRA2, TXNIP, NTAN1, GFY, ELAVL4, PSMA5, CWC25, MRPL12, ANXA4, BFSP2, RAI1,
ACYP2, KAT6A, MDH1, ULK4, SLC5A3, ARPC3, ZFP30, SMTN, IGBP1, PGAP1, DDX59, TTI1, CCDC149, PDSS1, CREBRF, ARID2, CAPZA2, EMD, ADAM17, ZNF620, VASH1, ERCC6L2, KIRREL3, SNCG, GALC,
RGS2, GOLGA7, SLIT1, TSNAX, ASB13, APOB, LENG8, SPRYD3, SRXN1, HLA-DOA, PJA2, H2AC12, ZSCAN26, LRIG2, LRPAP1, ZNG1A, ZBTB18, MGAT4B, GPX3, MORN2, CDCA7, GARIN5A, ARK2N, IL17RC, P2RX6,
KRT7, ABLIM1, CTC1, SDK2, IL17C, COPS7B, ZNG1C, APBB2, KLHL32, PRKX, DOT1L, MYO1C, GRHPR, ITPR1, DUSP26, SHOX2, IFT38, CAGE1, INPP5D, CYTH4, VTN, MAFB, NECAB3, COX18, GATAD2B,
STRC, RPL41, TWF1, MTERF1, TDRP, HPF1, MRPL9, RAI14, NPL, HSPA1A, HDAC6, RNASEK, BCAP31, HAPSTR1, ABCE1, MRPL2, GALNS, SMARCC1, PTPN4, GPHRA, EED, ACVR1C, PIGQ, RAD51AP1, DIABLO,
CHCHD5, BAD, IRX2-DT, PLEKHF1, ANKRD9, ADAMTS10, PTAFR, CDH22, COG3, SULF2, EVA1C, FBLL1, ZNF608, GSPT1, CRYBG3, SREBF2, XPR1, GAMT, FTSJ1, PBX3, NBDY, ZBTB11, CAPRIN1, H3C1, RFWD3,
ZFR, MARS2, THAP8, C1orf232, UBALD2, COMMD10, HIPK4, KLF5, PIWIL1, TSPAN3, ZNF684, TIMM21, EEF1AKMT4-ECE2, ELP2, RANBP2, INPP4B, USP8, KIF21A, HAVCR2, KLHL35, AUNIP, RBL2, EIF3K, TCF3, PODXL,
LCK, MLLT3, CLMP, APOL2, MYBBP1A, PDCD7, GPR3, IRAK1, PKMYT1, PIGP, ZNF561, SLC17A7, LAMA2, TMEM248, BCAR1, SPTBN1, ERC2, ASB1, THOC1, RAB3A, NDUFB4, AKT2, CENPX, FLYWCH1, GPRC5A,
SLC27A6, TFF1, CES5A, PNKP, SMARCC2, NELFA, OGFOD3, MXD4, PIERCE2, GRB2, NIPSNAP3A, UHMK1, GALNT17, MARCHF7, SLC38A1, ACOT7, ZNF717, TTBK1, KIAA0319L, ATP2A1, GSC, SELENBP1, SURF6, PABPC4L, ZNF165,
BATF2, CSF1, SLC9A1, LIMK1, ERCC1, SLC25A27, POLD4, ARRDC2, ADAMTS3, CCDC15, KMT2A, LRRC58, COG5, PLAGL2, LRRC1, UBXN7, SEC16B, DNAJC1, RABGEF1, S1PR2, CSNK1G2, H2AC25, ZNF791, ZNF805, NMNAT1,
CTSV, DDX46, ZFP82, CHAF1A, SLC25A4, TERF1, GPALPP1, MAPK10, TMEM65, RADIL, GPBP1L1, RMC1, TGFBI, OAS3, SLC38A6, RBPJL, FAM114A1, C4orf36, KLF2, NOC3L, RCC1, SENP3-EIF4A1, IFIT1, MTMR10, DAW1,
IRF2BP1, GUSB, STK16, CDK5RAP3, PXT1, EXOC2, ATP8B4, NAMPT, POU2F2, RUVBL2, NR2C2AP, AMBRA1, ZNF852, CTR9, LRRC27, CDCA3, EIF1AX, NT5C3A, CCDC9, ZNF93, SSRP1, HOOK1, TLR5, AGA, SYNGR4,
LRRC14B, BCAM, POLR3H, AZIN2, SPRYD4, JAKMIP2, MPC2, ENO2, TLE3, C3orf18, GMPPB, DNASE1, CHTOP, ZEB2, SOHLH1, GPX1, CEP85, UBXN2A, BAZ2A, TBC1D24, ZNF273, ZMYND10, TMEM179B, NSMCE3, FRA10AC1,
MACO1, RAP2A, ENOPH1, NAIF1, PTP4A3, LACTB, SPACA5, CBX3, ADCY9, ZNF302, TXN, COL20A1, AAAS, NUS1, MICAL2, C8orf33, SCNN1G, POLD2, ZNF343, MRPL13, HIVEP2, ZSWIM6, DEPP1, RNF114, CST6,
VPS26B, MFSD2A, ARL5A, PLA2G15, C3orf85, KIFBP, RSRC2, NCBP2AS2, EFCAB5, PPIL6, QNG1, RBAK, GLI4, PDXP, IFNAR2, RPS6KB2, KCNC4, SLC35A1, GSX1, ASAH1, ADI1, EIF4H, ZCCHC10, RUMY2, ST6GALNAC4,
TICAM1, DIAPH1, DPCD, METTL1, KIF23, ENTR1, SMARCAD1, TSSC4, PTPN9, MARCHF6, COX16, BCAP29, PCDHAC2, RPL30, INTS2, UBE2D4, HNRNPL, HPS4, MRPL40, AP5S1, SCNM1, NCKAP1, CDK20, STMN1, WASHC5,
E2F4, TBCE, PRKRIP1, DCAF11, LY9, SLC25A10, FAM53A, HLA-B, KIF4A, STKLD1, TBC1D2, TLCD5, ZBTB1, OCIAD2, TRAPPC6B, RBBP8NL, KPNA6, TIGD7, SLC23A2, SCUBE3, CEP41, FSIP1, XK, VKORC1, SPATS2L,
ECH1, NPLOC4, GDI1, CSNK2A1, CENPP, COMMD3, SERPINB9, ZNF585B, CDKN1A, CFAP47, SNW1, SLC6A13, RPP14, SLC41A2, DEPDC1B, KLF11, SMPD1, CORO2A, LMNTD2, CEP164, PAQR3, NTRK3, ATG16L1, POLR1F, SCAMP2,
WDR89, PCBD2, DLX4, NRAS, ECI1, SHLD2, NUDT12, BTBD6, TLE5, CFAP157, BCHE, FOLR1, AGFG2, RAD9A, LAMTOR3, TRBJ2-2, RPL37A, DDB1, IL10RA, WDR33, PAN2, UCK2, LSM14A, PSMB7, ADAMTS5,
VEZT, NBPF26, SURF4, RNF103, MAPK9, DGAT1, PSME4, ENHO, ZNF641, DSP, RBM4B, RND3, GATB, MMP28, ZNF397, TSHZ2, XYLT1, CBX2, AMZ1, DCUN1D5, CTTNBP2NL, DEF6, LEMD1, CRYAB, TUBB2A,
BTN3A1, ELMO1, ZWILCH, TFPT, HMSD, RNF8, TM4SF4, AGPAT5, THAP2, KLK15, IGFBP5, RAB33B, ATG12, SMAD2, PPIF, SENP5, DSN1, PSD3, CFLAR, TTC28, EBF4, NUP54, SF3A2, PPL, TYMP,
MATN2, LPCAT4, MYC, GRIA2, ZNF264, LETM1, ZW10, C1R, IRF9, UGDH, KCTD18, CAP1, ZNF511-PRAP1, ATP5MF, FBXO36, MYL6, ATG5, NPTXR, TNNC2, ZNF2, CDC40, ETV2, EXOC3, MICU1, ZNF223,
GIPC3, TTC39B, TSPAN14, GAS2, HOXD9, PPFIA4, LPCAT1, ZNF471, C9orf85, NEUROD1, RPS29, SMC1A, OTUB2, ISL2, HFE, YIPF4, NAT14, SAP30, BEX3, OLFML2B, TCF7L1, TMEM253, PACSIN2, ARHGAP10, RIPOR1,
ZNF350, DHRS1, ITPKB, NBL1, DTX3L, TIAM1, SLC16A5, POGLUT2, ID4, DOCK8, INTS6, FOXL2, TCF25, WNT5A, PYY, AP5M1, ZNF487, ACOT8, GGT1, FBXL17, MTA1, API5, SPINDOC, GBF1, NAP1L6P,
SOX13, DGKH, FRAT2, RPTOR, GNA13, CHTF18, MAX, TMEM143, CPQ, SESTD1, SRRM2, ZNF274, WDR48, NCOA1, LIMK2, SCAMP5, KBTBD7, TBC1D32, ZNF280A, MMP14, NUP88, KLC3, DPF1, ZNF281, BANF1,
SPRTN, MBD1, CRACR2A, TPI1, UTP11, ZC3H13, ZNF680, TSN, AGO3, KSR1, GOSR1, NLE1, VPS16, DNAJC11, NUCB2, CYFIP1, UCHL1, UBE2C, CALB2, C1S, ZNF140, TIMP3, ELAC2, MTFP1, MCRIP1,
BBS2, ZNF317, SLC25A26, CDK4, ATG9A, RFX5, ADHFE1, P2RX4, CHCHD10, UGP2, SCARB1, CAMK4, VILL, DNAJC21, MPHOSPH9, RPL17, ZBTB9, ZNF621, CEP95, KGD4, USP40, WDR77, MYPN, VAMP3, BAIAP2L2,
HSPB8, DUS2, FAM120C, NLRP1, FBXL15, MAN1A1, GPSM2, ATP13A1, TLN1, UROS, CTSZ, PSMD11, CD163L1, MTRES1, NEXN, BMP8B, TMEM106B, SLC68A1, NF1, KIAA0040, WBP11, BCL3, FAM241A, CUL7, IFT81,
EMX1, CTU2, NARF, KDM1B, GTF3C6, ACBD7, GRK6, EXTL3, SELENOF, FOXF1, HMGN4, CCNT1, HPS3, SIM1, ZNF692, DSCR4, ARID5B, DNA2, FUZ, PIP4K2B, RPL3, ATG4D, LZTS1, YWHAG, KDM1A,
TTYH2, MYO9B, CCAR2, PCLAF, MRPL58, ANAPC16, PDCD6IP, ZNF226, SPATA12, ZC3H18, POU3F2, C1orf52, SNURF, SIRT4, SMURF1, RASSF3, RO60, SHISAL2A, ZNF319, NLN, CD164, CRYBG2, CLN8, PDF, PTPN13,
MTRF1, PRRG2, PLXNC1, CDC25C, FZD5, SRMS, NOM1, TRIM25, QSER1, MRTFA, BTC, SSR1, WWTR1, LTBP2, TMEM185A, ITGAV, PPP2R5B, SMYD5, APC, CSTPP1, UBE2K, AHCY, S100A4, CALCOCO1, PIGO,
SLC39A11, KASH5, ISG15, SLC35A3, SLC1A4, RAB18, SIVA1, BHLHE40, ZACN, PDSS2, SATB2, GALNT7, ALG2, ZNF442, AGGF1, TMEM147, U2AF2, DDX31, TRIM4, JADE1, KCNJ2, MORC2, EEPD1, RPAIN, TCAF1,
SERTAD1, MKRN3, ZBTB34, WTAP, KDSR, SAP25, RNFT1, TENT4B, ATOX1, TNK2, SLC35F1, CPAP, DUSP18, HSPA1L, ANOS1, PRKAR1A, HSP90AB1, HNRNPU, TOR4A, HIGD2A, PHC1, CLDN14, NRG4, H2BC3, MPZL3,
PLXND1, CELF6, RALB, PRDM1, FANCD2, RABEPK, USP39, EFEMP2, ELAVL1, PUS3, MFSD12, FYN, LTB4R, NICN1, TMEM186, MRPS21, CYP1B1, ARHGAP15, UBE2J2, NCOR2, ARAP1, PSMA3, TIPARP, EIF1AD, SH2D5,
CFL2, GDAP2, PCMTD1, POU2F1, IL27RA, ZNF346, ZNF544, CDIP1, SRD5A1, ZNF354B, MADD, CNN2, NID2, DHX58, HNRNPM, MAFG, COPE, ESPN, ATP4A, NOXO1, FBXL13, MYO1E, MZF1, ALDOC, ARL6IP1,
RACGAP1, NBR1, AP3B2, LMBR1L, PGK1, ASB7, HECTD4, JAK1, MYT1, SLC71A3P, ZNF808, P2RY6, KAZALD1, AMOT, ZNF773, CGB7, TRAK1, FSTL3, ZNF200, NSUN7, MAMSTR, OPLAH, ANKRD26, PDIA6, PDLIM1,
EIF2S1, ARHGAP30, SLC27A4, EML2, ZNF613, WDR11, ZNF574, ZBED8L, RRAS2, RIC8B, SMOC1, PRDM4, TMEM267, CSNK2B, SYAP1, HAL, NAGK, RPL39, RAB26, TTLL13, IQCK, TNFRSF18, DCP1A, PLEKHA2, INTS14,
BTG1, PCF11, ZNF577, RPL12, SPAG17, PIGG, SEMA3C, ALDH3A2, TCHP, PORCN, MRGBP, HBD, PI4K2A, PPP2R2A, ADIRF, GABRB3, ZNF331, SARS1, MRI1, LDHB, SLC39A13, TRABD2B, HOXA4, TTLL11, ZNF514,
C1QL4, GON7, MAL2, TAS1R1, DLG1, ZDHHC1, PARP11, TRIM8, MYCL, TP53INP2, BLOC1S2, ZNF589, DPF3, ZNF234, TMEM145, PMF1, CEP89, ZNF569, ARL15, CFAP210, BET1, BLZF1, CHORDC1, FBXO31, CPAMD8,
FBLN1, MARVELD2, TMEM132A, PHF13, GYPC, MOB1B, TAF9B, MN1, TERT, USF3, SLC16A3, SH2B3, KCNQ2, MED22, TNC, PPM1G, KLHL18, CSNK2A2, MRPS34, CCS, SPATA32, KCNJ5-AS1, PRAP1, ENTPD7, RAVER1,
PTH2R, ZNF829, STAU2, GPATCH8, SLC4A2, CYREN, ZNF41, RBM6, CD300LG, EFTUD2, SPACA9, ALX4, POLRMT, KXD1, USP2, TBC1D20, BOD1L1, ARHGEF16, SDAD1, FAM168A, IMPA2, PHF3, ZNF573, DERPC, PRCC,
BAZ1B, CAVIN1, MST1R, ICMT, DHRS12, TTLL6, KATNAL1, RNF122, RNF149, SETDB2, RIN3, GTPBP8, HAX1, TCEA2, DOCK1, CTDSP1, SEC14L5, PROS1, PPM1H, IL12RB1, BRWD3, HMCN2, PCSK9, BORCS7-ASMT, LARP6,
ITCH, ZNF354C, TCEAL9, TFPI2, OPRL1, ADGRG6, KRT10-AS1, SACS, RANGAP1, MTG1, COQ3, GFM2, VARS1, RPA3, SPAG7, DISP2, SLIRP, BZW2, TSC22D2, TMEM258, HPCAL1, WDR74, RANBP17, GLYCTK, ARMC2,
TIMM17A, CNKSR1, UST, ARPIN, SSMEM1, COL7A1, PCNX3, YBEY, LAPTM4B, DPM2, NOTUM, OTUD3, SLC25A33, CNOT1, LYSMD3, HSPA4, RXFP4, WDR90, RPL7A, SCRIB, ARHGEF9, PLXNB1, ZNHIT2, MRPL57, ULK3,
UTRN, KDM4A, SYBU, TRPT1, ELN, TMEM120B, DDIAS, MACF1, MTG2, MFGE8, SMIM1, PSME3, LRP5L, STYXL1, TPST2, RTBDN, INSRR, DUSP22, NCOA5, ABHD4, MNX1, HAPLN3, MAML2, PKIB, PTBP3,
IGSF8, PTP4A2, OSBPL8, SLC25A14, NPIPB2, OGFOD2, GAL3ST4, CYCS, FTCDNL1, C1orf167, USP4, MUC2, ACOT13, AKAP8, APBB3, TFCP2, FOSL1, MBD3L1, PEBP4, NAT10, NDUFA2, GPHN, SDHAF2, HHEX, DUSP7,
EOGT, CD38, CALU, TMEM214, RPP25, UBE2L6, TIMM29, SUFU, TWNK, IL6ST, FIS1, BICDL1, AMIGO1, AK3, POGZ, USP1, ELF2, CA2, APC2, MBD6, RGS16, DNM3, ZBTB44, ZNF724, ZMAT2,
ATXN7L2, CEP162, SH3GL2, SMIM14, BRSK1, NFKB2, RMDN2, SETD5, TRIT1, GPR158, ANKRD6, PJA1, PRRC2B, STAG2, BTBD3, MACROH2A2, YRDC, METTL15, CBL, S100A13, AQP6, EMC6, LAMTOR4, DHX30, RBM14,
METAP2, MMS19, MPPE1, EPPK1, NOL3, ELOVL6, GEM, FAM89B, RPN1, IDE, AKR1B15, GPR63, EME1, ADAMTS1, YME1L1, INPP5B, UBXN1, FAM167A, GTF2H3, ZNF316, PRDX2, AMACR, DGLUCY, GNA12, H2AC11,
PARK7, RAD51AP2, TUBGCP6, IL40, TPPP3, PRKDC, ILKAP, ZNF749, SMIM19, H1-0, MDGA1, IRGQ, SART1, SSH2, PXK, SIRT1, TMX2, FBXO46, DMXL1, CCDC8, EDC3, SLC35C1, CLK2, LRRC46, RMND5A,
CHST6, KPTN, CCDC159, ORMDL1, GNAZ, EIF3M, CCNG1, FERRY3, LYRM1, MRPS31, TRIM13, GOLGA8A, NAA15, L3MBTL1, IRAK1BP1, TKT, NALF2, RAB13, SHKBP1, AHRR, MRS2, ZNF628, EFNA3, DEUP1, ITM2B,
BMERB1, MTREX, BLOC1S1, HPN, WBP4, ARID3A, TOGARAM2, PACC1, PTGR2, RAP1B, VLDLR, SH2D3C, HP1BP3, DMAP1, HAT1, CFAP54, VPS37A, TCF19, OLFM2, CTCF, ANG, PROSER1, STX16, PPP2R2D, TBR1,
D2HGDH, CLPX, ZNF225, CYB561A3, OGG1, VDAC1, C6orf120, MIOS, RAB32, CHMP4C, CYP51A1, SDE2, PER1, CCDC32, TMEM170A, SLC8A2, ACVR1B, SSX3, SEMA3A, BST2, NME2, LLPH, TECR, ATAD3B, WAC,
FADS2, MFAP5, TMEM209, RRN3, FCSK, LMAN2, CRISPLD2, SH2B2, TMEM95, MSRB3, WDR19, SNAI3, PCSK5, CARMIL1, ZNF737, CDC42BPB, GEMIN2, ICAM3, SCIMP, NUCKS1, DHPS, CAMK1, B3GALT4, TRBJ2-5, CAMK2B,
RUMY1, PITPNB, WIPI2, GSTO2, TMEM200B, TMEM68, SPEF2, RSPH6A, KCNA4, UGGT2, TOR1AIP1, SNF8, PTPN14, TSSK3, GMCL1, TMEM121B, TRAPPC6A, PARL, EPN3, NEDD9, ROCK2, MAOA, GEMIN6, ADISSP, SMC6,
MFHAS1, ODF2L, ORC4, FOXP1, ABT1, JAKMIP1, NOS1AP, SERHL2, AKR7A2, CYP26A1, TMEM216, MON1A, HAUS1, FHDC1, PRMT1, COX4I1, MAF1, PALMD, TRHDE, GALNT6, APPBP2, RND1, BCKDK, EBNA1BP2, WARS2,
MAD2L1BP, ADAM29, EIF3J, ZFPM2, SYT7, TMEM120A, PAFAH2, USP20, RNF181, HOXC10, APBA1, ATXN3, LRRN1, CUEDC2, KCTD11, ZAR1L, PHYHIPL, PSMF1, ZNF81, PITPNA, ABCA5, BEX1, PANX2, OVCA2, THOC2,
SNX13, MAPK8IP1, ACTL6B, COQ8B, ZNF470, RFX7, PDGFRA, SRA1, GLB1L2, ZNF672, AKNA, FBXO22, ILRUN, FAM222B, MAT2B, LPIN1, TYW1B, UNC119, ARL3, LIPA, LYPLA2, LYRM9, FOXD3, SNX18, SLC38A3,
LCLAT1, SARS2, ABCF1, DNAI4, ULK1, RABGGTB, EEIG1, RPS4X, MLYCD, ATAD5, C19orf38, H2BC13, ST6GAL2, NEO1, PTTG1IP, C11orf98, HIPK2, RPL13, KCNK2, TBC1D8B, DCTD, IL5RA, GNG11, BLOC1S3, ENGASE,
PSMD4, ZNF595, ZNF594, AP3M1, TNFRSF1A, SNX30, DYRK4, ADGRB3, MEGF8, ZFHX2, BAZ2B, ORAI2, RPUSD1, DLX2, ZFTA, CHMP2A, PLA2G6, BAG3, EPHB6, APP, SIX2, PRUNE1, CD70, DBNDD2, ABHD16A,
ZNF579, RGMB, SUMF1, RABL6, UFD1, ZNF443, SAXO2, FASN, EPG5, CENPT, PRPF3, CENPU, UBL3, IRF6, PCDH1, FGFR4, DAAM1, ZNF70, SLC35E2B, SLC61A1, FOXD1, EVPLL, WWC3, DCAKD, WRNIP1,
FASTKD2, NOTCH1, NSL1, FKBPL, HACD3, GOLGA2, RP2, FBXL20, SPOCD1, TOMM6, ZZEF1, TBC1D23, PLPPR3, LRRC28, RPL27A, FKBP15, DNAJC19, XPO7, SLC33A1, ZNF860, WIPF2, GLIS1, HNF4G, ERMP1, ETF1,
ZNF138, ATF7, MUTYH, GTF2F1, TLCD2, LBR, ALCAM, CAPZB, TOP2A, CAPS2, HACD1, ENTPD5, USP53, METTL8, CREB1, VIL1, LACTB2, MYBPH, CPSF4, BCL6B, FADS1, CENPM, KCNH1, EPHX1, MAP4,
NCOA2, ZCCHC8, ESX1, POLR3D, C2CD5, LONRF3, HCFC1, CDK11B, WDR87, YBX1, CUTA, SMIM30, SRGAP2C, ZNRD2, NAP1L4, PCDH9, TGIF2-RAB5IF, PITHD1, S100A8, RUBCN, TMEM45A, LGR4, TAF13, FRMD6, GPAM,
LRRFIP1, SCML2, SUMO3, RECQL, SNRPG, SSNA1, MZT2B, PYCR3, CALHM3, GPR37L1, GABPA, PSMC1, CALM2, HLA-DQA1, BTF3, HADH, SMARCD3, CA11, RPF2, NSMCE1, RPL13A, SIAH2, QPCTL, KCNK1, UQCRH,
MOK, RAB11FIP4, AMBP, HOXD10, RANBP6, DCC, TINAGL1, OTUD6B, ZNHIT6, SKP1, ATRN, ADH5, TRIM6-TRIM34, DYNLT1, FCF1, CARINH, TMEM161B, FICD, ST8SIA6, ZFAND2A, ZIK1, NGFR, PITX1, RPL26, DENND2C,
CLDN4, SEPTIN5, KLHL27, ARHGAP19, DIS3L2, KAT6B, SLC7A6OS, CDK2, ACTR1B, C11orf16, KANSL1, TACSTD2, KLF10, TRIM46, ST13, ANKRD13C-DT, HYOU1, EFR3A, C2orf69, CENPL, DNAJC10, PGF, CAPN2, METTL4, FAM218A,
IGLV6-57, RECQL4, ZNF75D, PPP1R14B, TSC22D4, MAPRE1, RYR2, METTL18, DDX27, RTRAF, PVALEF, HYI, PRAF2, TUBG1, NCOA6, MSH3, DKK2, ULBP1, CLSPN, G6PC3, DDAH1, SUZ12, ZNF484, NAPB, NR4A1

Transcription factor: CHD2 (chromodomain helicase DNA binding protein 2)
